Organism: Homo sapiens
Source: Harmonizome dataset ESCAPE Omics Signatures of Genes and Proteins for Stem Cells
Set type: PubMedID
Association: gene-PubMedID associations by PubMedID of publication reporting gene signature
Measurement: association by data aggregation

Genes (515):
KRTDAP, ZNF408, KCTD15, CDK2AP2, VMA22, TSSK6, NDUFB4, BUD13, DCTN2, GATAD2A, VPS35L, TRAP1, BCAT2, VEGFC, KIAA0319L, BAZ1B, TECPR1, RHPN2, EIF4E1B, KIF1B, MCM3, SKA2, RPL23A, FUBP3, ARL3,
TXNL4B, CXXC1, TYK2, CNOT10, SDHB, ZNF148, TAF8, RPL27, CYP2S1, N4BP3, SUPT5H, AKAP19, RIF1, SAP30BP, RCC1L, TPGS1, CDC42EP4, ARHGAP12, DNAH5, MCTS1, ZFC3H1, RNF125, KRT1, GEMIN4, TENT2,
EIF2AK3, PKD2L2, COQ10A, ID2, INO80, ATP5F1B, BTG3, CHEK2, TLE3, SUSD6, MVD, UQCR10, KHSRP, IDUA, SPNS1, CPEB4, ARID4A, TOR1A, ADGRA2, CD37, SLC4A2, NTMT1, SPHK2, ZNHIT3, CERKL,
SRSF2, CDCA5, CCP110, ASF1B, BASP1, FZD8, BCAT1, TBC1D17, PDLIM1, RFX1, SFRP1, KDM3A, MAP1LC3B, RAB38, MCF2, RPS15, GRK6, CDK5, LRRC2, RAPGEFL1, PLSCR1, BIRC6, PDK1, SLC39A2, ASNS,
TRIM45, FLNB, CC2D1A, TXNDC15, SMCR8, FAM47E, CHCHD3, RFX4, FBXO38, SLC27A2, ARHGAP28, ELMO1, LEPROT, LEMD2, ALG12, MSH5, MXD1, CRIPTO, NCOA4, BUD23, PTGFRN, IMP4, ERH, SNX20, ZNF519,
LACTB2, NUDCD3, SMS, MYBL2, SNX5, SRMS, AMACR, ZNF687, PAF1, TPRKB, TBC1D9, ZNF462, NAA50, KLHL5, DPPA2, CBLN4, GSTA4, DTL, TFCP2L1, SLC5A1, SSBP4, LPP, MTFP1, STT3A, PREPL,
MED12, GET1, SHCBP1L, DEFB1, TOX4, HMG20A, CHD9, FIZ1, CCN2, RPE, KHDC4, HCK, RBMXL2, SNRPC, RAB2B, SET, CCDC39, PRKCSH, TNRC6B, ANXA11, UBE2C, NAT10, MGME1, RNF121, DYNC1I2,
LY96, HLF, NUP133, LIPH, DPPA4, CCNE1, MSH6, CD200R1, FAIM, IL27RA, C1orf159, IL6ST, GJC1, SFSWAP, RPL13A, ODAD3, SH3BP5L, SLC2A13, UPP1, CENPL, CSTF3, COQ9, CCDC77, RLIM, CLPB,
KMT5C, RPS2, HSCB, MRM2, OR52M1, PPP1R15B, AURKA, AP3M2, SLC25A5, PIK3R4, TEX36, CHAF1A, RABGEF1, MAP3K3, TMEM131L, EXOSC2, PTBP1, C11orf24, ZBTB40, MTMR12, HNRNPLL, NCDN, RPRD2, MME, XRCC6,
DARS2, SLC25A1, TPRN, TIMP4, PDGFC, SLC39A14, OS9, STAT3, STK38, TMEM132D, SOX2, CSTF1, C1orf174, RECQL5, KAT7, TTLL3, CRADD, SPRED1, SUMO3, PHTF2, METTL3, SLMAP, LAMA5, YWHAG, GJB3,
MAGOH, IRX4, TLE4, ZNF182, PIPOX, ZNF219, GPR4, DPYSL4, CRELD2, SPTLC2, IL17RD, GADD45G, B3GNT1, SLC12A4, RYR2, GJA1, HOXB1, ZNF205, GPR139, HMGB2, TINF2, SARS1, PDP2, GTF3C6, OGA,
SPMAP1, TMEM60, ACOT9, SRP19, ZW10, KDM8, RPA2, MTA2, MLLT6, UBE2D2, AK2, MTERF2, GRAMD1A, ZFPL1, GSX1, KBTBD8, KANK2, PLCXD1, ICAM1, TRAF7, TEX264, ABCD4, SLC43A1, DUSP10, SFXN2,
CNNM2, DBF4, RPLP0, UHRF2, ECH1, TRIM25, DHX38, ATP6V1A, PLCB3, CHAC1, EXOC7, VSTM5, ADH7, DNAH14, TOP2A, MVB12A, RNASEH2B, STK35, TBC1D7, CER1, MTSS1, HMBOX1, FBXW11, XPNPEP2, FBXO15,
MYO5A, ENKD1, H2BC17, CCDC174, EXOC3L1, PPHLN1, DPPA3, H3C3, RPS21, ATOH1, NDRG3, PDE4A, MEAK7, APOBEC2, H2AZ1, TATDN2, RAP2B, CHCHD2, CLK1, TEX56P, DDOST, CCND3, STEAP4, MRPL4, PPP1R1A,
PSMB5, XRN2, ZNF524, DNAJC30, RCN1, PORCN, EPC1, NAT8, A4GALT, NUAK2, MRPL37, SULF2, H2AJ, PRMT8, FGFBP1, RAC1, ETFB, IAPP, CDPF1, RAB8A, DNAI7, FZD2, TMEM131, COX6B1, ARMCX1,
ZNF865, GPD2, NOAZFP, HAS3, HNRNPR, ABHD2, MRFAP1, ACTN4, ZNF710, CAMKMT, DUSP23, CLN3, MKKS, BOD1L1, BCAR3, LRRTM3, FBXO48, SESN3, DHRS3, FBXO27, CROCC, ZFR, FBXO36, MIB2, ZFP42,
ZNF704, LMO1, PATL1, CKS1B, CHMP1B, CHPT1, PEAK1, H2AX, SF3A2, STMN1, TUBB4B, PRR14, MED29, NDUFB5, STAT2, CTH, SYNCRIP, ZNF91, TAF6L, ATPAF2, RNF151, RCAN1, WBP1L, PDE6H, CEP112,
RRM1, POU5F1, ACLY, L3MBTL2, CCDC124, CDK5RAP2, ASB16, ZNF106, PCDHGC4, CCN1, SASS6, HOOK2, SERPINB1, ID1, MYCN, CDH3, H3C11, TMEFF1, COPS6, CIAPIN1, STARD4, FCGR2B, EDN1, SPRY4, PNPLA6,
HACD2, ZBTB24, MREG, CKS2, JAM2, MOBP, TGFBR3, BMP4, ZNF317, ACTL6A, PCDHGC3, DEDD, FARSA, KIFC3, SNX10, NUCKS1, SHISA2, ZSCAN5B, SNRPN, MKRN1, APOBR, PRR11, IZUMO1, MTRFR, LYSMD3,
NID2, ABTB1, LRRC41, STIL, HCFC1, CACNA2D1, ETV1, SP2, FKBP5, SZRD1, CCDC12, FBXW10, PLPP1, GID4, NKX3-2, RPTOR, RARG, MTHFD1, CPSF4L, PRRT3, BANP, MYBL1, WSB2, MOB2, SLC15A1,
RIMOC1, SRSF11, SNTB2, ANKRD37, RUNX1T1, UQCRH, USF1, LRRN2, KCTD9, SLC9A2, LMBRD1, SHF, SCD, COPS7B, MRPL47

Set: ChIP_NANOG_18555785
Study: PMID:18555785
